Organism: Homo sapiens
Source: miEAA, miRBase Seed family mature

microRNAs (1):
hsa-miR-3944-5p

microRNA set: GUGCAGC
